Disease: lung adenoma
Species: Homo sapiens
Database: Alliance of Genome Resources disease annotations
Description: A lung benign neoplasm that derives from glandular epithelial cells.
Identifier: DOID:5386
Synonyms: adenoma of lung; pulmonary adenoma
Parent terms: is a lung benign neoplasm; is a adenoma
Evidence codes: IEP expression pattern

Associated genes (1):
- ANAPC2 (anaphase promoting complex subunit 2): marker, IEP PMID:14647414
